Organism: Drosophila melanogaster
Source: Alliance of Genome Resources disease annotations
Evidence codes: IEA electronic annotation

Associated genes (1):
- CG3999 (uncharacterized protein): implicated via orthology, IEA based on GLDC (Hsa)

Disease: glycine encephalopathy 1
A glycine encephalopathy that has material basis in homozygous or compound heterozygous mutation in the GLDC gene, a member of the mitochondrial glycine cleavage system that encodes the P protein, on chromosome 9p24.
Identifier: DOID:0070616
Synonyms: GCE1
Parent terms: is a glycine encephalopathy
